Transcription factor: ZEB1 (zinc finger E-box binding homeobox 1)
Species: Homo sapiens
Database: ChEA3 tissue library, brain
Content: genes co-expressed with the factor in samples of this tissue

Co-expressed genes (300):
PTPRZ1 CCND2 MAP3K1 RBBP4 FABP7 SNRPGP10 DBI RHOJ TCF12 PRELID3B SLC35F1 ETV5 SOX6 CHD9 NBPF14 C3orf70 HAT1 TRIB2 SEPTIN7 KLHDC8A MIR9-1HG EYA4 SRGAP2C ADAMTS3 C6orf62
SALL3 POT1 ELOVL2 SNTG1 PRKD1 SDCBP CAMK2D CACNB2 SEMA6D IDH1 SOX9 KIAA0825 SEPTIN11 SLC1A3 ITGB8 HOPX BAZ2B REV3L SRGAP2B RO60 LDHAL6CP BCHE RP11-656G20.1 COL6A6 TFPI
AIMP1P1 ANGPTL1 FOXG1 CA12 ARL6IP1 TCF4 RAB31 NBPF10 PTN BEST3 EPCIP RDH16 REXO1L1P SFT2D2 ZNF250 TECRL ASTN2 RP11-153M7.3 CDK6 BZW1 PHIP DDX5 NXNL2 RP11-572P18.1 SRSF6
APOL4 CYSLTR1 RP11-526A4.1 PON2 SPATA6 FAM171B LYZL6 THOC2 MAML2 RP11-453N18.1 NKAIN3 RNF180 MAP2K6 MCTP2 GAD1 GNAI3 CREB5 WEE1 RBM6 MT-CYB HSBP1 HTN1 POTEC ADH4 ADAM9
KIR3DX1 PCBP2P3 PPP1R12A ETV1 MMP16 OPHN1 TIGD1 RSPRY1 TASOR CFAP69 DCLRE1C RP11-673C5.1 RP11-749H20.3 OR51B3P RFTN2 PTPN12 ABCC9 TAS2R4 SEMA5A NDC80 ABCA1 CSNK1A1 MARCKS B3GALT1 ITGA6
IQCF3 HMGCS1 ACSM2B HNMT NPAS3 DCTN4 N4BP2L2 MORF4L1 PLEKHH2 MPPED2 EFCAB3 SRSF3 KDM5A ZNF644 CASP8AP2 MAPK1IP1L ABO NHSL1 RBPJ ETNK1 HTRA4 ALG10B SNRPGP14 RP1-76C18.1 SNCAIP
FZD3 CRB1 KAT6B PGM3 ARHGAP31 SUB1 STMN1 SF3B1 JMJD1C PARP15 IGDCC4 HSPE1-MOB4 RPS4XP5 CPNE8 NFIA PHLDA1 GNB4 SPDYE16 DELEC1 CEP162 SKIL TEAD1 ANKRD10 ST6GALNAC5 ZNF436
ARHGAP15 NEK1 TUBA1A GOLGA2P2Y APPL2 AP002962.1 TBC1D32 DUSP6 ZNF286A DPY19L2 EIF1AY ORC4 FAM111A CCDC169 PTCD3 ARHGAP12 ABCD3 SPRY4 PTPN7 PTPRG UGGT2 FRYL RPAP2 ADCY10P1 ZFAND6
SYNE2 RP11-460G11.2 FRG1DP CDH12P2 MORC1 RP11-391J13.1 SNX29P2 NDP EIF4E MORC4 AC008072.1 HEATR5A CLCN3P1 PCM1 PJVK ECI2 TLK1 DOCK7 RDX ZMAT1 IFT81 SOX4 RANBP17 SLFN12L HTN3
ZMYM1 SPRY1 INTU ZDHHC15 KCNE4 BNIP3L SRGAP2 CCDC82 FABP5P7 SMAP1 FOXN2 SLC15A2 SUPT20H RP11-234B24.6 TIFA FRK AKR1B15 ADNP ZC3H11D PROX1 SLC22A25 PRKD3 SOS2 GLCCI1 RIMOC1
SCRG1 MOXD1 ZNF439 STIM2 CBX3P3 MAB21L3 RP11-98J23.2 SHPRH PAG1 FSIP2 SP8 RBM39 ARFIP1 PPIP5K2 PAFAH1B2 SCGN SRSF10 TMEM182 C4BPB DMTF1 ZNF292 TET2 ROBO2 CCDC88A TRAPPC3L
ASPM GLYATL1 FANCM NUP107 HAUS6 IGFL4 RIF1 SREK1 ANKFN1 CHD1 SLF2 TEX35 RAD52 CDK1 ZNF480 NBPF19 PUS7L ZNF518B SEL1L3 CAPZA2 KMT2C LIMA1 UBE2G1 SMC2 FCRL5
